GO Molecular Function Annotations 2023
Organism: Homo sapiens
Source: Harmonizome
curated annotations of genes with molecular functions

METTL18, SETD3 (protein-L-histidine N-tele-methyltransferase activity)
CARNS1 (carnosine synthase activity; Catalysis of the reaction: ATP + L-histidine + beta-alanine = AMP + diphosphate + carnosine. (Gene Ontology, GO_0047730))
GGH (gamma-glutamyl-peptidase activity; Catalysis of the cleavage of a gamma-linked glutamate bond. (Gene Ontology, GO_0034722))
GNS, SULF1, SULF2 (N-acetylglucosamine-6-sulfatase activity; Catalysis of the hydrolysis of the 6-sulfate group of the N-acetyl-D-glucosamine 6-sulfate units of heparan sulfate and keratan sulfate. (Gene Ontology, GO_0008449))
SULT2A1 (bile-salt sulfotransferase activity; Catalysis of the reaction: 3'-phosphoadenosine 5'-phosphosulfate + taurolithocholate = adenosine 3',5'-bisphosphate + taurolithocholate sulfate. (Gene Ontology, GO_0047704))
FLAD1 (FMN adenylyltransferase activity; Catalysis of the reaction: ATP + FMN = diphosphate + FAD. (Gene Ontology, GO_0003919))
APLF, CGAS, CHD1L, MACROH2A1, PARP2, XRCC1 (ADP-D-ribose modification-dependent protein binding)
CMKLR1, CMKLR2 (adipokinetic hormone binding)
CYSLTR1, CYSLTR2, LTB4R, LTB4R2 (leukotriene receptor activity; Combining with a leukotriene to initiate a change in cell activity. Leukotrienes are pharmacologically active substances with a set of three conjugated double bonds; some contain a peptide group based on cysteine. (Gene Ontology, GO_0004974))
ADRA2A, ADRA2B, ADRA2C, ADRB3, DRD4, RNLS (epinephrine binding; Interacting selectively and non-covalently with epinephrine, a hormone produced by the medulla of the adrenal glands that increases heart activity, improves the power and prolongs the action of muscles, and increases the rate and depth of breathing. It is synthesized by the methylation of norepinephrine. (Gene Ontology, GO_0051379))
COQ3 (3,4-dihydroxy-5-polyprenylbenzoic acid O-methyltransferase activity; Catalysis of the reaction: S-adenosyl-L-methionine + 3-polyprenyl-4,5-dihydroxybenzoate = S-adenosyl-L-homocysteine + 3-polyprenyl-4-hydroxy-5-methoxybenzoate + H+. (Gene Ontology, GO_0010420))
EPOR (erythropoietin receptor activity; Combining with erythropoietin and transmitting the signal from one side of the membrane to the other to initiate a change in cell activity. (Gene Ontology, GO_0004900))
CYP2E1 (4-nitrophenol 2-monooxygenase activity)
GPAM, GPAT2, GPAT3, GPAT4 (glycerol-3-phosphate O-acyltransferase activity; Catalysis of the reaction: acyl-CoA + sn-glycerol 3-phosphate = CoA + 1-acyl-sn-glycerol 3-phosphate. (Gene Ontology, GO_0004366))
NQO2 (dihydronicotinamide riboside quinone reductase activity; Catalysis of the reaction: 1-(beta-D-ribofuranosyl)-1,4-dihydronicotinamide + a quinone = 1-(beta-D-ribofuranosyl)nicotinamide + a hydroquinone. (Gene Ontology, GO_0001512))
GARS1 (glycine-tRNA ligase activity; Catalysis of the reaction: ATP + glycine + tRNA(Gly) = AMP + diphosphate + glycyl-tRNA(Gly). (Gene Ontology, GO_0004820))
DPAGT1, GPT2 (alanine-oxo-acid transaminase activity; Catalysis of the reaction: L-alanine + a 2-oxo acid = pyruvate + an L-amino acid. (Gene Ontology, GO_0047635))
SIRT5, SIRT7 (protein-succinyllysine desuccinylase activity; Catalysis of the reaction: protein-succinyllysine + H2O => protein-lysine + succinate. This reaction is the removal of a succinyl group (CO-CH2-CH2-CO) from a succinylated lysine residue of a protein or peptide. (Gene Ontology, GO_0036055))
FADS1, SC5D (C-5 sterol desaturase activity; Catalysis of the reaction: 5,7,24(28)-ergostatrienol + O2 + NADPH = 5,7,22,24(28)-ergostatetraenol + 2 H2O + NADP+. (Gene Ontology, GO_0000248))
OPRM1 (beta-endorphin receptor activity; Combining with beta-endorphin, and transmitting the signal across the membrane by activating an associated G-protein. Beta-endorphin is a peptide, 31 amino acids long, resulting from processing of the precursor proopiomelanocortin (POMC). (Gene Ontology, GO_0004979))
PITPNB, PLTP (sphingomyelin transfer activity)
TYMP (thymidine phosphorylase activity; Catalysis of the reaction: thymidine + phosphate = thymine + 2-deoxy-D-ribose 1-phosphate. (Gene Ontology, GO_0009032))
SDCBP (interleukin-5 receptor binding; Interacting selectively and non-covalently with the interleukin-5 receptor. (Gene Ontology, GO_0005137))
CARNS1 (homocarnosine synthase activity)
AMELX, AMELY, ENAM, STATH, TUFT1 (structural constituent of tooth enamel; The action of a molecule that contributes to the structural integrity of tooth enamel. (Gene Ontology, GO_0030345))
NUDT1 (ATP diphosphatase activity; Catalysis of the reaction: ATP + H2O = AMP + diphosphate. (Gene Ontology, GO_0047693))
DUT (dUTP diphosphatase activity; Catalysis of the reaction: dUTP + H2O = dUMP + diphosphate. (Gene Ontology, GO_0004170))
CHAT (choline O-acetyltransferase activity; Catalysis of the reaction: acetyl-CoA + choline = acetylcholine + CoA. (Gene Ontology, GO_0004102))
CHST1, CHST6 (keratan sulfotransferase activity; Catalysis of the reaction: 3'-phosphoadenosine 5'-phosphosulfate + keratan = adenosine 3',5'-bisphosphate + keratan 6'-sulfate. (Gene Ontology, GO_0045130))
SAMD8, SGMS1 (ceramide phosphoethanolamine synthase activity)
